Organism: Homo sapiens
Source: Harmonizome dataset DisGeNET Gene-Disease Associations
Set type: disease
Association: gene-disease associations curated from genetic association studies
Measurement: genetic association by data aggregation from genome-wide association and other genetic association studies

Genes (23):
- TSHR (thyroid stimulating hormone receptor)
- THRA (thyroid hormone receptor alpha)
- SHBG (sex hormone binding globulin)
- SLC5A5 (solute carrier family 5 member 5)
- THRSP (thyroid hormone responsive)
- DUOX2 (dual oxidase 2)
- TG (thyroglobulin)
- SLC16A2 (solute carrier family 16 member 2)
- SST (somatostatin)
- THRB (thyroid hormone receptor beta)
- ZNF764 (zinc finger protein 764)
- TRH (thyrotropin releasing hormone)
- TRHR (thyrotropin releasing hormone receptor)
- GNAS (GNAS complex locus)
- PAX8 (paired box 8)
- TRIO (trio Rho guanine nucleotide exchange factor)
- NKX2-1 (NK2 homeobox 1)
- GHRH (growth hormone releasing hormone)
- DDX25 (DEAD-box helicase 25)
- PTH (parathyroid hormone)
- GH1 (growth hormone 1)
- NCOA1 (nuclear receptor coactivator 1)
- XPR1 (xenotropic and polytropic retrovirus receptor 1)

Set: Thyroid Hormone Resistance Syndrome
OMIM mapping confirmed by DO. [LS]. (Human Disease Ontology, DOID_11633)
Link: https://www.disgenet.org/browser/0/1/0/C2940786
